# tripeptidyl-peptidase activity

Organism: Xenopus tropicalis
Source: Gene Ontology annotations
Aspect: molecular function
Evidence codes: IBA biological aspect of ancestor; IEA electronic annotation

Catalysis of the release of an N-terminal tripeptide from a polypeptide.

Genes annotated directly (2):
- tpp1 (tripeptidyl peptidase I): enables, IBA
- tpp2 (tripeptidyl peptidase 2): enables, IEA; IBA

Identifier: GO:0008240
Parent terms: is a serine-type exopeptidase activity
